Organism: Macaca mulatta
Source: Gene Ontology annotations
Aspect: biological process
Evidence codes: IEA electronic annotation

Genes annotated directly: involved in, IEA (6):
AFG2A, AIRIM, CINP, F6TSW2, METTL18, ZNF574

Further genes annotated to more specific terms (2):
KAT2B, USP16

GO term: regulation of ribosome biogenesis
Any process that modulates the rate, frequency or extent of ribosome biogenesis. Ribosome biogenesis is the cellular process that results in the biosynthesis of constituent macromolecules, assembly, and arrangement of constituent parts of ribosome subunits.
Identifier: GO:0090069
Parent terms: is a regulation of cellular component biogenesis
Regulates: regulates ribosome biogenesis
Child terms with annotated genes: positive regulation of ribosome biogenesis (1); negative regulation of ribosome biogenesis (1)
